# tRNA wobble base 5-methoxycarbonylmethyl-2-thiouridinylation

Organism: Nakaseomyces glabratus CBS 138
Source: Gene Ontology annotations
Aspect: biological process
Evidence codes: IEA electronic annotation

The process whereby a wobble base uridine residue in a tRNA is modified to 5-methoxycarbonylmethyl-2-thiouridine.

Genes annotated directly (3):
- CAGL0H05093g: acts upstream of or within, IEA
- CAGL0H05863g: acts upstream of or within, IEA
- CAGL0M06369g: acts upstream of or within, IEA

Identifier: GO:0002926
Synonyms: mcm5 modification; mcm5s2U34 biosynthesis; tRNA wobble base 5-methoxycarbonylmethyl-2-thiouridine biosynthesis
Parent terms: is a tRNA wobble uridine modification
